Organism: Homo sapiens
Source: ChEA3 tissue library, skin
Content: genes co-expressed with the factor in samples of this tissue

Co-expressed genes (300):
PSIP1, MATR3, ZNF738, MBTD1, CCNJ, APELA, GULP1, SINHCAF, JAKMIP2, GABRB3, IGF2BP1, CHD7, ADD2, ZNF678, FAM184A, ADGRV1, CNTNAP2, DCP2, CAMKV, HESX1, CPSF6, TERF1, LIN28B, RBM12B, FGFBP3,
N4BP2, ZNF681, SP4, CRABP1, TAFA4, IL17RD, PROKR1, ZFP42, KDM2B, CENPV, TRIM24, STRBP, GLB1L3, ABI2, KLHL23, FREM2, TMEM132B, RIMKLB, ZNF714, GPC2, ACVR2B, SALL2, CTDSPL2, USP44, PHF21B,
ATCAY, TFDP2, B3GAT1, JARID2, STK26, PPM1B, NASP, GTF2H2, CENPVL1, RP11-141O19.1, NAP1L2, TCERG1, PNISR, ZBTB39, ZIC2, TUNAR, NAP1L3, ZNF649, NANOG, UNC13A, ARID3B, PCYT1B, ZRANB2, WNK3, PTBP2,
CBX2, ZNF90, PIPOX, NKAIN1, SALL4, NAP1L1, EPHA7, SFPQ, GPR63, PPM1E, CD200, BCL9, PROM1, IGF2BP3, FZD3, ZDHHC22, HNRNPH1, RCOR2, MED12L, PPP1R17, PDZD4, UGT8, ZNF431, OTX2, VRTN,
KCNQ2, FBXO22, DPPA4, POLR3G, GNG4, ADAM22, TUBB2B, VASH2, ZNF850, GPR27, LRIG2, ZIC3, SMARCAD1, ESCO1, LRRN1, KHDC4, LRRC3B, LARP7, LUC7L3, CREBZF, SRSF2, FUBP1, SLAIN1, ADAMTS20, VANGL2,
SEPHS1, NUP160, MTARC1, ZIC5, TIA1, ARGLU1, ZFP14, HNRNPR, H3-3A, RND2, CECR2, KCTD8, CHST6, ZSCAN10, KIF5C, HDAC2, CACNG8, GALNT17, PANK1, HMGN3, SYT1, BMPR1A, PCDHA11, RIMS4, COL9A1,
TMEM178B, SMARCA5, NMRK2, G2E3, CALB1, LBR, SUMO2, ADCY2, PTPRD, SYT2, RNF2P1, CRIP3, ADCYAP1R1, TMTC4, MSH2, BEND4, ALG13, ZNF92, DPY19L3, QKI, CCNT1, LIN28A, IGSF1, KBTBD8, CALN1,
RAB3C, HTR2C, ZNF551, RASL11B, UNC5D, KLHL7, ZNF121, PTMA, NR6A1, AASS, CRIPTO, POU2F1, ANKRD34B, LRAT, TMEM170A, TRIM36, FAM221A, DCAF16, RBM26, TRIM71, SYT4, NFE2L3, RNF2, ZNF253, CRYGEP,
TET1, EIF4E, SYT6, DRAXIN, CCDC177, WSCD1, BRWD3, TMEM178A, GAL3ST3, SCML2, FAR2P2, FUT9, TRA2B, GET1P1, SRRM1, SCAI, ZNF711, ZNF101, JPH4, MAPKAPK5, SNRPN, KIF1A, P2RY1, GRID2, MIER3,
CDX4, YTHDF2, ABHD12B, CNMD, JADE1, SYN3, ZNF708, PVALB, NPY5R, ZNF677, MED28, L1TD1, ZNF589, MTF2, CCDC14, AF165138.7, HOMER1, AK4, RP11-313J2.1, TPTEP1, MSX2P1, PHC1, RP11-382A20.3, RORB, ANKRD46,
RP11-554D14.2, HNRNPDL, MYSM1, PCDH11X, KNOP1, CRMP1, SCG3, RCN2, ENTREP2, DDX18, CEP43, ZIK1, RPAIN, MEX3A, PUS7, PDE9A, JPH3, CACNG5, MTA3, PCDHB16, HEY2, FAM124A, BTF3L4, MTHFD2L, TEX15,
HELLS, MAP4K3, CYYR1, HNRNPA0, CHORDC1, TMEM200C, STAU2, SASS6, RIT2, BNIP3P9, C2orf69, MRPL42, PPP4R3A, ZFAND6, MOB4, HDIP1, NDUFA5, SHD, IGDCC3, ACTR3B, UGT3A2, ZNF107, PHF6, NLGN3, DNA2

Transcription factor: E2F5 (E2F transcription factor 5)
